GO term: regulation of translation at postsynapse
Species: Bos taurus
Database: Gene Ontology annotations
Description: Any process that regulates translation occurring at the postsynapse.
Identifier: GO:0140245
Parent terms: is a regulation of translation at synapse
Child terms with annotated genes: regulation of translation at postsynapse, modulating synaptic transmission (1)
Aspect: biological process
Evidence codes: IBA biological aspect of ancestor

Genes annotated directly (1):
- EEF2K (eukaryotic elongation factor 2 kinase): involved in, IBA

Further genes annotated to more specific terms (1):
- CYFIP1 (cytoplasmic FMR1 interacting protein 1)
